Organism: Homo sapiens
Source: miEAA, GO Annotations indirect mature

microRNAs (44):
- hsa-let-7a-5p
- hsa-let-7b-5p
- hsa-let-7c-5p
- hsa-let-7d-5p
- hsa-let-7e-5p
- hsa-let-7f-5p
- hsa-let-7g-5p
- hsa-let-7i-5p
- hsa-miR-122b-5p
- hsa-miR-142-3p
- hsa-miR-149-5p
- hsa-miR-202-3p
- hsa-miR-219b-3p
- hsa-miR-24-3p
- hsa-miR-26b-5p
- hsa-miR-342-3p
- hsa-miR-3613-3p
- hsa-miR-3686
- hsa-miR-3714
- hsa-miR-3927-3p
- hsa-miR-3929
- hsa-miR-4280
- hsa-miR-4458
- hsa-miR-4478
- hsa-miR-4484
- hsa-miR-4500
- hsa-miR-4519
- hsa-miR-4650-3p
- hsa-miR-4668-5p
- hsa-miR-4711-3p
- hsa-miR-485-5p
- hsa-miR-5010-3p
- hsa-miR-5197-3p
- hsa-miR-548an
- hsa-miR-592
- hsa-miR-665
- hsa-miR-6768-3p
- hsa-miR-6821-5p
- hsa-miR-6831-5p
- hsa-miR-6884-5p
- hsa-miR-7160-5p
- hsa-miR-7162-3p
- hsa-miR-95-5p
- hsa-miR-98-5p

microRNA set: regulation of ATP biosynthetic process (GO:2001169)
